Organism: Homo sapiens
Source: Enrichr library TRRUST Transcription Factors 2019
Set type: curated targets of a transcription factor
Resource: https://www.grnpedia.org/trrust/

Genes (9):
LYL1, TBX5, NPPB, CTNNB1, DACT2, DACT1, GATA4, DACT3, MEF2C

Gene list: NKX2-5 human
